myosin phosphatase regulator activity
Bos taurus, Gene Ontology annotations

Binds to and modulates of the activity of myosin phosphatase.

Identifier: GO:0017020
Parent terms: is a protein phosphatase regulator activity
Aspect: molecular function
Evidence codes: IBA biological aspect of ancestor; IEA electronic annotation

Genes annotated directly (3):
- PPP1R16A (protein phosphatase 1 regulatory subunit 16A): enables, IBA
- DMPK (DM1 protein kinase): enables, IEA
- PPP1R16B (protein phosphatase 1 regulatory subunit 16B): enables, IBA
